DNMT3B (DNA methyltransferase 3 beta)
Homo sapiens, ChIP-Atlas target genes

Method: ChIP-seq peaks within 1 kb of the transcription start site, averaged over public experiments; at most 1,000 genes are listed

Genes ranked by mean peak score (1000):
YJU2, MTRNR2L2, MAP3K12, MTRNR2L8, RHOC, RGPD2, RGPD1, PAXBP1, NPAS4, RHOBTB2, KCNH2, MTRNR2L9, PRDM6, DNAJA4, CYSLTR2, XKR7, IQSEC3, GOLGA6L6, CRYBB2, ERAP1, WDR74, USP17L7, ADGRG1, RICTOR, SLITRK2,
CELSR3, ALOX12B, ABHD16B, BAIAP2L2, CABIN1, L1CAM, RPAP3, HTR5A, CYP4F11, RAB37, RABGAP1L, CASC3, GLRA1, MTRNR2L10, RPL26, OBSL1, INHA, TYR, SHTN1, CCN1, CCDC66, CXXC1, SIRT4, CPLX2, HNRNPA2B1,
CBX3, SRSF7, ARHGAP39, GABRB3, EEF1A1, HECW2, NABP1, LIMD1, BCL7A, HEXIM1, FUS, CEACAM4, PRDX1, LCE1C, ZNFX1, CRACR2A, AXL, RD3, WHRN, ARL6IP1, BTG1, POLDIP3, RPS27, ZBTB4, POLR2A,
TOB1, NXF1, PLK2, SLC39A3, H4C12, PGK1, SRSF2, MFSD11, GADD45B, MAPK8IP2, CALM1, CHGB, ZCWPW1, MEPCE, H3-3B, HSP90AB1, ZNF331, H4C15, H4C14, SNAP25, BARHL1, ARAP3, EPHA10, SOX2, IER5,
EIF4A3, DDX5, GTF2A1, GPR85, STMN3, JUNB, HNRNPH1, RSRP1, BAIAP2, FAM53C, CDC25C, KNSTRN, PCBP3, AOC2, SRSF3, HSPA1B, RPS6, POLR3D, CYCS, SLC39A10, H4C3, KCNV2, DDIT4, ZNF668, DAZL,
KRTAP10-7, BRD2, HERPUD1, VWC2L, GDF5, H4C11, AMD1, GTF2B, LGR6, TOB2, CYB5R4, VGF, CDIP1, APOA1, SRSF5, INTS6, FOS, LRIF1, CTNNB1, ELMOD1, JUN, NET1, NRSN1, LHFPL5, KCNH6,
KRTAP10-3, EEF2, EIF1, KDM4A, TUBB4B, RPL12, LRSAM1, RPS12, CCNL1, KRTAP10-10, TMEM181, H1-10, BRD1, TMBIM6, KDM3A, LOC102723623, KRTAP10-4, GOLGA6L22, HUS1B, SCGN, PTPRN, GRM1, JPT1, ZFP37, PBLD,
HNRNPH3, NPM1, TTC1, IRF9, SST, MRPS18B, PPP1R15A, NPPB, NDUFAF1, RPL38, KRTAP10-6, APTX, HSPA5, SCNM1, LYSMD1, H4C2, ZBTB37, C2, LDHA, FCHSD2, CSKMT, C11orf98, S100A8, KRTAP10-1, NRL,
ZNF350, TRPV1, SLCO2A1, MAT2A, HGC6.3, CALM2, RPS3, IL17REL, TRAF7, IFT38, ZNF649, PITRM1, SFPQ, HES3, H4C4, DAXX, SLC3A2, EIF4G2, RPS26, SVOP, SRSF6, NUFIP2, H3C1, RPL3, RPL22L1,
TAF1D, BKGD, STAT3, H2AC19, H2AC18, DNAJC6, SKP1, MMP24, SLC25A51, H2BC17, H2AC17, GOLGB1, ATF6, PRMT5, RPL34, TRA2B, OAZ1, TCP11L1, FLRT3, MARCHF4, MTHFD2, RPLP1, MYLIP, CITED2, H2BC11,
H2AC11, IFRD1, PANK1, GNAS, POLR2J3, OGDHL, EIF4A2, KRTAP10-9, TRNP1, RPL13A, NUCLEOLIN, HNRNPAB, GCFC2, ZNF577, RPL37A, CHRM4, EVI5, CENPA, UBC, ERRFI1, TUBA1C, TP53I3, NAT10, SEPTIN7, HRAS,
SCRT1, RAB7A, KRTAP10-8, ANK1, DNAJA1, PLEC, CIRBP, POTEJ, NTNG2, UBB, MC1R, TMSB4X, SLC12A5, RPS15A, SLC1A5, RPS20, NTSR2, TANK, NDUFAF5, ESF1, UBE2B, IL1RAPL1, HEATR5A, CDKL3, G3BP1,
FAM227B, DTWD1, RHOB, ITPR1, RPLP0, CTBP1, ARL15, CFAP20DC, LDB3, HOMER1, FTL, BZW2, ANKMY2, SCRT2, SH3BP5L, KRT5, FAM50B, EIF4A1, SLC7A6OS, PRMT7, DDX3X, H2AX, SOHLH2, KRTAP4-6, KRTAP10-5,
SDC4, SCFD1, RPL28, RPL31, RPL41, ING1, GAPDH, CCNC, RPL5, CLVS1, H4C5, CD248, ATF4, RPSA, ATF3, H4C16, SFN, DVL2, SAYSD1, ASMT, SPHK2, GET4, UBE2Q1, NDRG1, G6PC3,
WSB1, KCNAB2, ANO10, ABHD5, CERS3, PTPRS, RPL37, RPL9, MRPL53, LIAS, H1-4, GAGE7, GAGE6, GAGE5, GAGE4, GAGE12I, GAGE12F, GAGE12B, C5orf47, ACTR3, SNRPB, SLC25A3, CMTR2, CHRNB2, OR10AC1,
CLPTM1, ISYNA1, CSRNP2, RGS2, HPCA, GTF3C3, MKNK2, TENT5B, NUDT3, MAFB, RTP4, OR2A42, H1-2, RPS2, ID2, CD24, VAMP1, NELFA, UNC80, ZSWIM6, ZNF615, WDR81, TFRC, NOP58, NEURL2,
H2AZ1, CTSA, VTA1, NMBR, HDAC2, HMGA1, CHGA, TRMO, NCOA7, UBE2S, LCLAT1, SAV1, RAB11A, HSPE1-MOB4, HSPE1, HSPD1, CRLS1, KLF5, RETSAT, ZNF793, NDC80, METTL4, SPTAN1, SP2, COMMD1,
CCT4, POU5F1, PABPC1, CAMKK2, TES, PPP4R3B, POLR2C, VPS25, B2M, POLR3E, SRRM3, EIF2D, TMEM242, IER3, DUSP1, TYSND1, TRIML2, RNF19B, DYNLL1, C4B_2, C4B, PDE4C, KNL1, SLC45A4, PHYHIPL,
CDKN1A, SLFN5, MTRNR2L1, CWC25, USP14, NDUFA12, TRIB1, RFC1, RPL24, MRPL45, WDR36, STX16, ZFP36, KCNK12, ACY3, SLC38A2, TP53, AREG, PDHB, MITD1, IMPDH2, SPOP, RND3, AP3B2, ZNF613,
RPL32, ERCC5, RBM28, KRTAP10-11, HAL, GOSR1, EIF2B3, SULT1B1, DDX1, SLC30A6, PAQR4, FSCN1, SLC7A11, NDUFS7, IKZF3, RPL15, NKIRAS1, RPS7, RPS16, TPT1, AKR1C1, TINF2, SGTA, ZFAND5, IPO8,
DDX19B, AGAP9, AFF1, AARS1, TSSK6, HSPA2, ADK, HSPB1, IPO4, ACSL3, TACO1, KATNA1, NME1-NME2, NME1, CCDC92B, RAPGEFL1, PDE1C, HES1, CPQ, BCL9, XPO5, TAF5, POLH, PCK2, NGDN,
SF3B5, PRRG2, PLEKHM3, NOSIP, TNS4, KCNH4, ALDH3A1, ZNF484, YIF1A, SGK1, PBRM1, GPR78, GNL3, MRPL44, HEMK2, KMT2E, ZNF425, ZNF398, RPTOR, SEZ6, PGBD5, CCN2, STRBP, EXD2, CRH,
ACTN4, ZC3H6, GAGE2C, GAGE2B, GAGE2A, RPL10, CSNK1G3, TMEM69, TMED2, PPIA, GLS, EBAG9, TRIM44, PLA2G7, FASTKD2, CCDC107, PFKFB3, DDX19A, INTS12, GSTCD, SLC20A1, PNP, ARF4, SLC25A21, RPL8,
SHCBP1L, SERPINB5, JMJD1C, PRMT8, ANP32E, VPS52, SNX33, RPS18, PNN, LRRC59, KAT5, E2F6, ANKRD30BL, RABGGTB, MFF, H2BC5, LONP2, CDH1, ABCC11, RPL7A, NUF2, MED22, HSD17B12, FAM133B, UBE2Z,
SERP1, EIF2A, ANKRD40, AIP, THOC6, SERTAD1, MRPS18C, HELQ, HCFC1R1, ZNF585A, MEIS1, H2BC21, H2AC21, H2AC20, SYCE2, PIK3R3, KANSL2, P2RY11, H4C8, RPS15, MOCS3, DPM1, RPS28, NDUFA7, MDM2,
AP3S1, ZNF165, PTP4A1, EZR, CDK5RAP1, PCNA, ZSWIM7, UGP2, TTC19, SLC2A1, DGAT1, SRP19, RAB11FIP1, BFAR, NFKBIZ, STK25, NSUN5, DDIT3, YARS1, SETD5, S100PBP, PSMD9, POLG, HPD, ATP5MF-PTCD1,
ATP5MF, PIP4P1, MRPS35, EGR1, ATP5F1B, HSP90AA1, PLAG1, CHCHD7, CATSPERQ, DNAJB1, AATF, SNAI1, DHRS2, UTP11, DBF4B, AKAP11, SMARCD2, SERPINE1, MAFG, TTI2, NDUFAF3, DALRD3, CALR, RPL10A, POLE4,
ZNG1E, VPS29, TXN, RAD9B, PDCD6IP, CCDC88A, PSMD14, HMGCS1, TAB1, LRCH4, GINS1, FBXO24, CNTRL, C5, RGPD3, PSMD3, OSER1, ZNF460, THADA, HBS1L, DRG2, CATSPER2, C19orf53, SLC16A1, DIABLO,
ZNF566, TRIB3, MTIF2, PMAIP1, MED23, PTMA, NLGN2, ZNF300, C19orf48P, KCNB1, FRMD1, CDC16, ABLIM1, ZC3H12A, MTFR2, TMA16, POLR2J, LAMTOR5, CPNE9, TBC1D22A, SEZ6L2, KRT16, DCAF11, ASPHD1, TIPARP,
H2BC8, H2AC8, C1orf116, ALKBH2, HNRNPC, DHDDS, ADM, AAR2, ZNF248, NPDC1, LSM5, TMEM186, SULT1A4, SULT1A3, PMM2, INTS2, CSF2RA, CHMP3, IDH3B, DCP1A, BSG, SRA1, CPXCR1, PEX39, AP3S2,
TBC1D15, TSFM, TRDMT1, RPL27A, CLTA, CCDC80, ZNRF4, KRT17, DHRS4, DTD2, STAT1, MGAT3, INKA1, TMEM101, SNRPG, LUC7L, TPM4, TEFM, HS3ST2, GADD45A, PEX3, LOC110384692, C4A, ADAT2, SLC7A5,
OXA1L, TAF15, POR, MBTPS2, FTCD, ASNS, ACYP2, MED24, CCAR2, MTRFR, USPL1, TSC22D1, THAP5, POU5F1B, MYH9, KLF10, HMGB1, DNAJB9, POM121L12, SELENOW, RPS8, PSMD8, METTL9, MARCHF7, LEMD3,
ANKAR, LUZP2, TCFL5, RABGGTA, PGLS, DDX41, CENPM, SLC7A6, NDUFS4, MRPS10, DSTN, BFSP1, USP42, CPEB2, SCAMP3, ZSCAN12, TUFT1, SNRPB2, SECISBP2L, OAT, ALG1, RPL11, POLR1H, AKR1B10, SMG1,
PSMA6, PLEKHG6, EIF2S2, CALML3, ARRDC3, ABCA3, ZFP36L1, VOPP1, VMP1, PTRH2, NOL10, GARS1, ANAPC11, ALYREF, STK40, PALLD, ZNF621, YWHAZ, SDCBP, OLA1, MTF2, KRTAP12-3, IER5L, ATR, ANXA2,
ZNF579, TACSTD2, RANBP2, KRTAP10-12, NMS, HNF4G, PPP1R3D, PHACTR4, NMT1, GPBP1L1, DSP, DCAKD, TNFSF9, PRORP, PPP2R3C, NOC3L, KRT6C, KRT14, GTF3C6, COQ9, CKS2, CIAPIN1, HSPA9, CHAC1, WTAP,
TYW3, THAP4, SPACA4, SOD2, POLG2, NOB1, HNRNPA1, EIF3CL, EIF3C, CRYZ, CBX5, ATG4B, SF3B6, H2BC26, H2AC25, FAM228B, CTXN2, CCDC59, BAZ1A, SBDS, RNF113B, MRPL3, IARS1, H2BC12, H2AC12,
BNIP1, TBL3, PCCB, NDUFB3, JMJD8, HYCC2, EIF5, WDR4, SPNS1, TRAPPC6B, SMIM26, SCAMP5, RSL1D1, ZFYVE27, XBP1, TRIP4, TMEM18, TDG, STX18, PKM, LTBR, ARL4D, TTC32, SCAND1, PREPL,
KRR1, DUS2, DDX28, CDC42, CAMKMT, ATP1B3, ZNF878, TOMM5, STAU1, RPS3A, PGRMC2, DDX27, SQSTM1, GPATCH4, DSG3, COX8C, SF3A3, MPZL3, HPS5, HLA-E, H4C13, GTF2H1, EAPP, USP53, HSPA1L,
HSPA1A, GLUL, EHD1, ZNF518A, YTHDC1, SMC3, RFX3, INTS6L, H3C11, DENR, USP4, TRIML1, SEC14L1, RPL29, RBM14-RBM4, RBM14, OSBPL8, KCNJ11, HSPA8, CSTF1, AURKA, RPL36, NDUFS3, KBTBD4, GRIA2,
DDX39B, BCLAF1, PRMT2, PLS1, ASH1L, H3C10, ESCO1, TBC1D19, TAF6, CNPY4, RPL27, FAM9C, ATRN, TMEM183A, TIPIN, SNRPD1, NAGK, MRPS23, KANSL3, IRF6, GOT1, VPS33A, ZWILCH, FASTKD4, RPL4
